Organism: Homo sapiens
Source: miEAA, miRPathDB GO Biological process mature

microRNAs (12):
- hsa-miR-34a-5p
- hsa-miR-92a-1-5p
- hsa-miR-212-3p
- hsa-miR-18a-3p
- hsa-miR-155-5p
- hsa-let-7b-5p
- hsa-miR-185-5p
- hsa-miR-296-3p
- hsa-miR-222-3p
- hsa-miR-5681a
- hsa-miR-376a-2-5p
- hsa-let-7c-5p

microRNA set: protein-DNA complex disassembly
